obstructive jaundice
Homo sapiens, Alliance of Genome Resources disease annotations

A cholestasis characterized by yellowish pigmentation of the skin and sclera due to high bilirubin levels resulting from biliary tract obstruction.

Identifier: DOID:13603
Synonyms: cholestatic jaundice; cholestatic jaundice syndrome; mechanical jaundice; obstructive hyperbilirubinemia
Parent terms: is a cholestasis; is a Jaundice
Child terms with annotated genes: hereditary spherocytosis (16)
Evidence codes: IEA electronic annotation

Associated genes (11):
- ADM (adrenomedullin): marker via orthology, IEA based on Adm (Rno)
- ALB (albumin): marker via orthology, IEA based on Alb (Rno)
- CCL2 (C-C motif chemokine ligand 2): implicated via orthology, IEA based on Ccl2 (Rno)
- CD14 (CD14 molecule): marker via orthology, IEA based on Cd14 (Rno)
- CFH (complement factor H): marker via orthology, IEA based on Cfh (Rno)
- GPT (glutamic--pyruvic transaminase): marker via orthology, IEA based on Gpt (Rno)
- HMGB1 (high mobility group box 1): marker via orthology, IEA based on Hmgb1 (Rno)
- IRF5 (interferon regulatory factor 5): marker via orthology, IEA based on Irf5 (Rno)
- LBP (lipopolysaccharide binding protein): marker via orthology, IEA based on Lbp (Rno)
- PCNA (proliferating cell nuclear antigen): marker via orthology, IEA based on Pcna (Rno)
- UCP2 (uncoupling protein 2): marker via orthology, IEA based on Ucp2 (Rno)

Further genes annotated to more specific terms (16):
- ADD2 (adducin 2)
- ANK1 (ankyrin 1)
- EPB42 (erythrocyte membrane protein band 4.2)
- KLF1 (KLF transcription factor 1)
- SLC4A1 (solute carrier family 4 member 1 (Diego blood group))
- SLC4A10 (solute carrier family 4 member 10)
- SLC4A11 (solute carrier family 4 member 11)
- SLC4A2 (solute carrier family 4 member 2)
- SLC4A3 (solute carrier family 4 member 3)
- SLC4A4 (solute carrier family 4 member 4)
- SLC4A5 (solute carrier family 4 member 5)
- SLC4A7 (solute carrier family 4 member 7)
- SLC4A8 (solute carrier family 4 member 8)
- SLC4A9 (solute carrier family 4 member 9)
- SPTA1 (spectrin alpha, erythrocytic 1)
- SPTB (spectrin beta, erythrocytic)
